Gene list: Exocyst
Species: Homo sapiens
Database: Harmonizome dataset COMPARTMENTS Curated Protein Localization Evidence Scores 2025
Description: A protein complex peripherally associated with the plasma membrane that determines where vesicles dock and fuse. At least eight complex components are conserved between yeast and mammals. (Gene Ontology, GO_0000145)
Link: http://amigo.geneontology.org/amigo/term/GO:0000145
Set type: cellular component
Association: protein-cellular component associations by integrating evidence from manual literature curation
Measurement: association by literature curation

Genes (12):
- EXOC2 (exocyst complex component 2)
- EXOC8 (exocyst complex component 8)
- EXOC3L1 (exocyst complex component 3 like 1)
- EXOC3L4 (exocyst complex component 3 like 4)
- TNFAIP2 (TNF alpha induced protein 2)
- EXOC5 (exocyst complex component 5)
- EXOC4 (exocyst complex component 4)
- EXOC7 (exocyst complex component 7)
- EXOC6 (exocyst complex component 6)
- EXOC1 (exocyst complex component 1)
- EXOC3 (exocyst complex component 3)
- EXOC6B (exocyst complex component 6B)
